microRNA set: negative regulation of chemokine (C-X-C motif) ligand 2 production (GO:2000342)
Species: Homo sapiens
Database: miEAA, GO Annotations mature

microRNAs (2):
hsa-miR-146a-5p, hsa-miR-766-3p
